# EIF2AK2 (eukaryotic translation initiation factor 2 alpha kinase 2)

Organism: Homo sapiens
Source: KEA3, Cheng.PPI library
Content: binding partners compiled by Cheng and colleagues

Interacting proteins (77):
- HSPA1A (heat shock protein family A (Hsp70) member 1A)
- STAU1 (staufen double-stranded RNA binding protein 1)
- ILF3 (interleukin enhancer binding factor 3)
- NOC3L (NOC3 like DNA replication regulator)
- CAND1 (cullin associated and neddylation dissociated 1)
- IFRD1 (interferon related developmental regulator 1)
- ELAVL1 (ELAV like RNA binding protein 1)
- KCTD17 (potassium channel tetramerization domain containing 17)
- PPP1CC (protein phosphatase 1 catalytic subunit gamma)
- EIF2S1 (eukaryotic translation initiation factor 2 subunit alpha)
- NFKBIA (NFKB inhibitor alpha)
- RAC1 (Rac family small GTPase 1)
- STAU2 (staufen double-stranded RNA binding protein 2)
- ZNF346 (zinc finger protein 346)
- JAK1 (Janus kinase 1)
- TYK2 (tyrosine kinase 2)
- EBNA1BP2 (EBNA1 binding protein 2)
- CDC42 (cell division cycle 42)
- PRKRA (protein activator of interferon induced protein kinase EIF2AK2)
- EIF6 (eukaryotic translation initiation factor 6)
- STAT3 (signal transducer and activator of transcription 3)
- CASP8 (caspase 8)
- TP53 (tumor protein p53)
- HDGF (heparin binding growth factor)
- CASP3 (caspase 3)
- CHUK (component of inhibitor of nuclear factor kappa B kinase complex)
- METAP2 (methionyl aminopeptidase 2)
- CCDC124 (coiled-coil domain containing 124)
- CDK1 (cyclin dependent kinase 1)
- HNRNPCL1 (heterogeneous nuclear ribonucleoprotein C like 1)
- TAB2 (TGF-beta activated kinase 1 (MAP3K7) binding protein 2)
- STRBP (spermatid perinuclear RNA binding protein)
- LYAR (Ly1 antibody reactive)
- IKBKB (inhibitor of nuclear factor kappa B kinase subunit beta)
- TARBP2 (TARBP2 subunit of RISC loading complex)
- CCNA2 (cyclin A2)
- CASP7 (caspase 7)
- PPP2R5A (protein phosphatase 2 regulatory subunit B'alpha)
- DHX58 (DExH-box helicase 58)
- PABPC4 (poly(A) binding protein cytoplasmic 4)
- NOP53 (NOP53 ribosome biogenesis factor)
- MAP3K5 (mitogen-activated protein kinase kinase kinase 5)
- ELF2 (E74 like ETS transcription factor 2)
- STAT1 (signal transducer and activator of transcription 1)
- PTGES3 (prostaglandin E synthase 3)
- MOV10 (Mov10 RNA helicase)
- ANTXR2 (ANTXR cell adhesion molecule 2)
- ISG15 (ISG15 ubiquitin like modifier)
- FARSA (phenylalanyl-tRNA synthetase subunit alpha)
- HNRNPC (heterogeneous nuclear ribonucleoprotein C)
- PDGFRB (platelet derived growth factor receptor beta)
- PPP1CA (protein phosphatase 1 catalytic subunit alpha)
- FARSB (phenylalanyl-tRNA synthetase subunit beta)
- NPM1 (nucleophosmin 1)
- FTSJ3 (FtsJ RNA 2'-O-methyltransferase 3)
- PURA (purine rich element binding protein A)
- GTPBP4 (GTP binding protein 4)
- THAP12 (THAP domain containing 12)
- EDC4 (enhancer of mRNA decapping 4)
- H1-2 (H1.2 linker histone, cluster member)
- MAP3K7 (mitogen-activated protein kinase kinase kinase 7)
- TOP1 (DNA topoisomerase I)
- TIRAP (TIR domain containing adaptor protein)
- ILF2 (interleukin enhancer binding factor 2)
- HSP90AA1 (heat shock protein 90 alpha family class A member 1)
- DBNL (drebrin like)
- XRN2 (5'-3' exoribonuclease 2)
- PRKRIP1 (PRKR interacting protein 1)
- GNL3 (G protein nucleolar 3)
- SSB (small RNA binding exonuclease protection factor La)
- CDK3 (cyclin dependent kinase 3)
- DICER1 (dicer 1, ribonuclease III)
- TOLLIP (toll interacting protein)
- HDAC8 (histone deacetylase 8)
- DNAJC3 (DnaJ heat shock protein family (Hsp40) member C3)
- H2AC20 (H2A clustered histone 20)
- DHX9 (DExH-box helicase 9)
